Set: split foot
Species: Homo sapiens
Database: Harmonizome dataset HPO Gene-Disease Associations
Description: A condition in which middle parts of the foot (toes and metatarsals) are missing giving a cleft appearance. The severity is very variable ranging from slightly hypoplastic 3rd toe over absent 2nd or 3rd toes as far as oligo- or monodactyl feet. (Human Phenotype Ontology, HP_0001839)
Link: http://compbio.charite.de/hpoweb/showterm?id=HP:0001839
Set type: phenotype
Association: gene-phenotype associations by mapping disease genes to disease phenotypes
Measurement: association by data aggregation

Genes (9):
- DLX5 (distal-less homeobox 5)
- FGFR2 (fibroblast growth factor receptor 2)
- LRP4 (LDL receptor related protein 4)
- PORCN (porcupine O-acyltransferase)
- SALL1 (spalt like transcription factor 1)
- SNX3 (sorting nexin 3)
- TP63 (tumor protein p63)
- WNT10B (Wnt family member 10B)
- WNT7A (Wnt family member 7A)
